short-rib thoracic dysplasia 13 with or without polydactyly
Homo sapiens, GenCC gene-disease validity submissions

Identifier: MONDO:0014577

Genes (1):
- CEP120 (centrosomal protein 120): strong (autosomal recessive, Labcorp Genetics (formerly Invitae)) PMID:476410 PMID:25251415
